# X-linked centronuclear myopathy

Organism: Homo sapiens
Source: Orphanet rare diseases and associated genes

A rare X-linked congenital myopathy characterized by numerous centrally placed nuclei on muscle biopsy and that presents at birth with marked weakness, hypotonia and respiratory failure.

Associated genes (1):
- MTM1 (myotubularin 1): disease-causing germline mutation(s) (loss of function), PMID:20301605

Identifier: ORPHA:596
Parent terms: is a Rare disorder with ptosis; is a Centronuclear myopathy; is a Qualitative or quantitative defects of myotubularin; is a Rare syndromic intellectual disability without multiple congenital anomalies/dysmorphic syndrome
